Organism: Homo sapiens
Source: miEAA, GO Annotations indirect mature

microRNAs (1):
hsa-miR-181a-5p

microRNA set: collagen type XVI trimer (GO:0005597)
